Organism: Drosophila melanogaster
Source: Alliance of Genome Resources disease annotations
Further genes annotated only to more specific terms: 966
Evidence codes: IEA electronic annotation

Associated genes (6):
- Acat1 (Acetyl-CoA acetyltransferase 1): implicated via orthology, IEA based on ACAT1 (Hsa)
- Mgat2 (Mannosyl (alpha-1,6-)-glycoprotein beta-1,2-N-acetylglucosaminyltransferase): implicated via orthology, IEA based on gly-20 (Cel)
- Mpi (Mannose phosphate isomerase): implicated via orthology, IEA based on MPI (Hsa)
- SCOT (Succinyl-CoA:3-ketoacid CoA transferase): marker via orthology, IEA based on OXCT1 (Hsa)
- Taldo (Transaldolase): implicated via orthology, IEA based on TALDO1 (Hsa), tald-1 (Cel)
- Tpi (Triose phosphate isomerase): implicated via orthology, IEA based on TPI1 (Hsa)

Disease: carbohydrate metabolic disorder
An inherited metabolic disorder that affect the catabolism and anabolism of carbohydrates.
Identifier: DOID:2978
Synonyms: carbohydrate metabolism, inborn error; carbohydrate metabolism, inborn errors; disorder of carbohydrate transport and metabolism; inborn carbohydrate metabolism disorder; inborn errors of carbohydrate metabolism
Parent terms: is a inherited metabolic disorder
Child terms with annotated genes: PHGDH deficiency (1); glycogen metabolism disorder (24); Ogden syndrome (1); glycerol kinase deficiency (3); congenital disorder of deglycosylation (1); isolated glycolic aciduria (1); pentosuria (1); D-glyceric aciduria (1); congenital lactase deficiency (1); lactose intolerance (1); mucopolysaccharidosis (16); fucosidosis (1); glucosephosphate dehydrogenase deficiency (3); primary hyperoxaluria (4); glycoproteinosis (5); pyruvate decarboxylase deficiency (9); pyruvate carboxylase deficiency disease (1); glucose metabolism disease (808); fructose-1,6-bisphosphatase deficiency (1); congenital disorder of glycosylation (63); multiple carboxylase deficiency (5); Fructose Metabolism, Inborn Errors (7); Pyruvate Metabolism, Inborn Errors (38); Mannosidase Deficiency Diseases (7); galactosemia (16)
